Relations of Homo sapiens KLF3 in MSigDB transcription factor motif sets, through Pathway Commons

KLF3 has its expression controlled by DBP; DDIT3; EGR1; EGR4; FOXA1; FOXA2; FOXF2; FOXJ1; FOXJ2; FOXO4; HNF1A; HNF4A; LEF1; MEF2A; NR3C1; PAX4; PDX1; RFX1; SOX9; SRY.